Organism: Mus musculus
Source: TISSUES (Jensen lab), knowledge channel; confidence from 1 to 5
Aspect: BrendaTissueOBO

Genes annotated directly (1):
- Maz (MYC-associated zinc finger protein (purine-binding transcription factor)): confidence 4, UniProtKB-RC

Term: pancreatic cancer cell line
Identifier: BTO:0000794
Parent terms: is a pancreatic cell line
